Organism: Homo sapiens
Source: Gene Ontology annotations
Aspect: molecular function
Evidence codes: IDA direct assay; IMP mutant phenotype; TAS traceable author statement

Genes annotated directly (1):
- ETF1: enables, TAS PMID:10413110; IDA PMID:10445876; IMP PMID:24486019

Further genes annotated to more specific terms (6):
GSPT1, GSPT2, MRPL58, MTRF1, MTRF1L, MTRFR

GO term: translation termination factor activity
Functions in the termination of translation.
Identifier: GO:0008079
Parent terms: is a translation factor activity
Child terms with annotated genes: translation release factor activity (7)
